# PMC9538974-JCB 202111137 TableS3.xlsx-AD16 EX527 Down Genes GO BP-Unnamed 102

Organism: Homo sapiens
Source: Enrichr library Rummagene signatures
Set type: gene sets mined from supplementary tables of open-access papers
Resource: https://rummagene.com/

Labelled down (14):
- PM20D1 (peptidase M20 domain containing 1)
- TIMP4 (TIMP metallopeptidase inhibitor 4)
- CFD (complement factor D)
- MPC1 (mitochondrial pyruvate carrier 1)
- CHMP5 (charged multivesicular body protein 5)
- DNAJC15 (DnaJ heat shock protein family (Hsp40) member C15)
- NPY2R (neuropeptide Y receptor Y2)
- VEGFA (vascular endothelial growth factor A)
- EMC10 (ER membrane protein complex subunit 10)
- SGCD (sarcoglycan delta)
- NLGN4Y (neuroligin 4 Y-linked)
- CYB561A3 (cytochrome b561 family member A3)
- SKIC8 (SKI8 subunit of superkiller complex)
- NLGN4X (neuroligin 4 X-linked)

Study: PMC9538974
